Still's disease adult onset
Homo sapiens, Enrichr library Rare Diseases GeneRIF Gene Lists

Set type: genes associated with a disease
Resource: https://www.ncbi.nlm.nih.gov/gene/about-generif

Genes (84):
ADA, AGER, AP3B1, ASAH1, AXL, CCL2, CD163, CD4, COMP, CTLA4, CTSV, CX3CL1, CXCL10, CXCL13, ENO1, ERAP1, FAS, FASLG, FCGR2A, FCGR3A, FCRL3, FTH1, GAS6, HLA-B, HLA-DPB1,
HLA-DQA1, HLA-DQB1, HLA-DRB1, HMGB1, HMOX1, IFNG, IL10, IL12A, IL18, IL18R1, IL1A, IL1B, IL1R1, IL1RN, IL2, IL2RA, IL33, IL4, IL4R, IL6, IRF5, MAP4K3, MECP2, MEFV, MERTK,
MIF, MIR146A, MMP3, MORC3, MYD88, NFKBIL1, NLRP3, PRF1, PRKCD, PSME3, PTPN22, PTPRC, S100A12, S100A8, S100A9, SERPINA1, SOCS1, ST2, STAT1, STAT3, SUMO4, TGFB1, TIMP1, TLR7, TNF,
TNFRSF11B, TNFRSF1A, TNFRSF1B, TNFRSF6B, TNFSF10, TNFSF11, TP53, TYRO3, UNC13D
